# glial cell differentiation

Organism: Mus musculus
Source: miEAA, miRPathDB GO Biological process mature

microRNAs (3):
mmu-miR-1949, mmu-miR-568, mmu-miR-1948-3p
